microRNA set: EBP
Species: Homo sapiens
Database: miEAA, NPInter mature

microRNAs (2):
- hsa-miR-615-3p
- hsa-miR-324-3p
